Organism: Homo sapiens
Source: Harmonizome dataset Phosphosite Textmining Biological Term Annotations
Set type: biological term
Association: protein-biological term associations by occurrence of biological term in abstracts of publications describing phosphosite on protein
Measurement: association by text-mining

Genes (532):
STAT1, PRH2, EIF2S1, CNTROB, DPYSL2, MAPK6, TBK1, PJA2, SLC6A3, AURKB, BCAR1, THOP1, PRKAA1, KCNA4, CASP8, ARID4A, LATS2, CDKN2D, JAK2, MAPK14, GRIK5, HDAC4, OPRK1, STAT2, FZD3,
PPP1R9B, H3C1, LMNA, SPHK1, YY1, ABL1, PIMREG, GCH1, AKTIP, STK39, IQGAP2, KCNK3, GPR15, AXIN1, PTEN, COIL, PLCG1, TWIST1, H4C1, AKT1, WWTR1, MDM2, BLNK, CFTR, GRM5,
IRF3, MAGI1, BRSK1, FXYD1, SUFU, SLC40A1, YWHAZ, CCKBR, ITPKA, FOXM1, ITGB3, PPP1R12C, CREB1, CABP4, NOS3, ACTN4, NCSTN, PIN1, PLCB1, CDKN1B, STIM1, STRAP, MAPK7, CEACAM3, FOXO3,
DGKK, TRIM21, DLG4, PXN, POLR2A, HTT, PPP1R12A, DVL2, CAV1, EIF2AK3, GCM1, RPS6KB1, PDE4D, MAPK3, PHF20, REEP4, ITPR1, BAX, MARK2, KCNN1, SNX18, TFAM, BAD, SLC12A2, DBNL,
AR, RPS6KA1, RACK1, MAPKAPK5, CXCR4, EP300, HSF4, SLC6A4, PNKP, VANGL2, PPP1R1B, PNCK, KCNJ8, FMR1, DCP1A, BLVRA, ATF2, EIF4EBP1, APIP, KLF4, NFE2L2, KCNJ2, BUB1, LRP6, RIN1,
PTK6, KIR2DL1, OPN4, CD247, EXOC7, SLC24A2, AQP1, SLC9A1, CACNA1C, CFLAR, TEX14, VHL, BSN, RPTOR, KCNA2, COPS6, TRIM28, TRPV4, RAB24, SMG9, RET, SRCIN1, CCNE1, DTL, STK3,
CRMP1, MCM2, MET, HSF1, STMN1, TRPV5, ZC3HC1, PPP2CA, HRAS, NR5A1, PAH, CEBPB, PTPN6, RAPGEF1, H2AC13, NPY1R, SRC, TRPC4, LY96, GABRA1, AATF, LRRK2, ESPL1, ZC3H12A, JDP2,
ZC3HAV1, RAB11FIP2, SSH1, ERN1, FPR1, KCNJ1, SNAI2, SIK3, STK38, RELA, IKBKB, RTKN, JUN, CORO1A, GAB2, GHR, ABCA1, DYNLRB1, OSBPL9, RUNX1, GRK2, ARAP3, NHERF1, CHEK2, TSC1,
NUSAP1, PKD2, RALGAPA2, TNFRSF1A, ITGB4, MAPKAPK2, PDX1, GIT1, GRIK2, PRKD1, TARDBP, CCR7, MCM7, STING1, KCNJ11, HMGCS2, SYK, NOS2, ELK1, PPM1B, PKD1, DRD4, NFKB2, CHEK1, PPARGC1A,
HAVCR2, ROCK1, STK24, STAT5B, MARS1, CRKL, NME1, IRS2, ZFP36, SETMAR, CDK5R2, TRIP10, KCNK9, RAF1, MED1, ESR1, PPARG, GPSM2, PINK1, RASGRP2, NGFR, KMT5A, SUGT1, SMAD3, AP2B1,
FLT3, NFE2L1, NEFH, HERC2, GLIS2, BUB1B, GPSM3, CDC73, TFAP2A, RPS3, STK4, BCL10, EEF2K, GSK3A, MDM4, BRAF, CDK10, PDZK1, NPR1, NFKBIA, TRPC7, ACACA, LCK, KCNK10, MEF2C,
ADRB2, USP37, FBXW7, CNN3, PIP5K1C, SLC12A1, SSTR5, NCOR2, TRADD, WNK1, ARFIP1, LRRFIP2, KCNMB4, SORL1, IP6K2, SNCB, CYTH1, KCNJ4, SIKE1, USP4, EEF2, PLA2G4A, SLC12A5, KCNK18, RIGI,
TRIP6, DLGAP1, DNM1L, L1CAM, CAMK4, ADD2, CALY, SNAI1, PIK3R1, IGF1R, JUND, MFF, TP53, EXO1, PRKACA, SLC8A1, GTF2IRD1, SMAD2, KCNB1, ELF4, DAPK1, MAPK4, NPR2, CDCA7, SIPA1L1,
SNCA, KCNN4, WWC1, GADD45GIP1, HCN2, KCND3, TLR4, ATP7B, GRIA1, GSK3B, CCR2, UPF1, SMN1, CDK2, RABEP1, PPARA, CTBP1, MCM3, PIDD1, DNMT1, CD37, KCNQ2, MAF, IRF4, ADCY2,
SOS1, TRPV6, KLC2, TRAF4, CDC6, BRIP1, SAMD4B, RPA2, OPTN, ROCK2, GDPD5, PFN1, CDK1, VAV1, RBPJ, RGS18, TPD52, SCN5A, CAMK2A, CDKN1A, STAT5A, CDKN1C, CTTN, RASGRF1, GAPDH,
EGFR, CTNNB1, PLK1, RYR1, IFNAR1, UIMC1, PDPK1, POU5F1, HIF1A, ALOX5, CRHR1, ARAP1, BCL2L12, ATF7, ADAM17, PIK3R2, EPHA3, ATM, ACTN1, HSP90AB1, GRIN2B, TICRR, SRPK1, TRPC3, AGO2,
RYR2, ULK1, ROS1, FPR2, NFKB1, DCX, CDT1, NFAT5, RCAN1, RIOK2, CACNB2, ASAP3, SMC1A, PRKCQ, ACADVL, IFIH1, PTPRG, LRRC4C, LIMK2, METTL1, DAG1, ARHGDIB, PPP1R9A, RANBP3, USP8,
RAG1, MAP1LC3B, SHC3, NSD2, CEP250, CLDN5, CASR, DZIP1, TRPM6, FLOT1, GRM7, RIPK2, UHRF1, PEA15, SDC4, TRPC5, OXSR1, CA9, CSF1R, PRKAA2, ATG13, PTPN11, PTK2B, GLI2, MAP3K3,
HSP90AA1, MC4R, SIK2, RPS6, ENOX2, RASSF1, DISC1, MYC, SF3B1, SHC1, LGR5, MTOR, SSTR2, MAPK8, CDK5R1, TRPV1, OPRM1, PRKDC, PTPN1, AURKA, HDAC5, NEDD4L, H2BC3, RRM2, CFL1,
FOXK2, MAPK1, EIF4G1, AKAP13, NOXA1, TAB1, H2AX, PTGIR, TP73, PRKN, PHACTR3, SIK1, KALRN, NR4A1, OPRD1, DOK7, PTK2, HSPB6, MAPT, VASP, SYNJ2, BORA, OPRL1, PPP2R5D, PARD3,
SLC12A3, ABI1, GJA1, PINX1, NTRK1, SLC22A1, KAT5, DCK, CNGA1, SH3KBP1, SLC4A3, EZH2, RAP1GAP2, RBBP8, AMOTL2, NPHS1, KSR1, STAT3, GRIN1, YAP1, KCNMA1, TRPC6, CAV2, C3AR1, SDCBP,
HSPA1A, PRKAB1, P2RX1, PDGFRB, PRDX1, ISCU, PLD2

Gene list: hek293-cells
